# polyhydramnios, megalencephaly, and symptomatic epilepsy

Organism: Homo sapiens
Source: GenCC gene-disease validity submissions

Genes (1):
- STRADA (STE20 related adaptor alpha): strong (autosomal recessive, Genomics England PanelApp); strong (autosomal recessive, Labcorp Genetics (formerly Invitae)) PMID:17522105 PMID:27170158; supportive (autosomal recessive, Orphanet) PMID:27170158 PMID:28688840; strong (autosomal recessive, PanelApp Australia) PMID:17522105 PMID:27170158; 1 more

Identifier: MONDO:0012611
